# TAL1 20566737 CHIPSEQ PRIMARYFETALLIVERERYTHROID MOUSE

Organism: Mus musculus (genes given as human orthologs)
Source: ChEA3, literature ChIP-seq library
Content: genes bound by the factor in one published ChIP-seq study

Putative targets (1653):
SUPT3H, JUN, HOPX, HBP1, RHD, GSE1, TOX2, NUP153, NISCH, PPP2R1A, FIG4, HAAO, WWOX, PDK1, PCYT1B, TACC3, SECISBP2, H3-3A, NOTCH2, SLC24A1, COX4I2, FOSB, ST3GAL5, RHBDF2, RERE,
MORC3, LAMA5, NODAL, NDEL1, SLC30A10, ZEB2, HAND1, MBOAT2, PTGER3, ARL6IP1, BDH1, TRAF5, ORM2, EFNB2, CDS2, SLC45A3, PNPO, PRCP, H4C14, GPC5, COL4A3, INPP5D, PIP5K1B, ALDH18A1, DOCK2,
BSG, DISC1, SLC38A8, SPOCK1, LEO1, PF4, PPP6C, CIBAR2, CLTA, HGFAC, RAB22A, FGD3, MAX, LGMN, UHRF2, PIM1, EIF4G2, SLC23A3, RNF180, SH3BP5L, MAT2A, COQ2, VPS18, LRRC20, NUBP2,
ADPGK, KDR, TBL3, H3C8, ITGA4, SIPA1L1, CELA3A, GYPC, TMED1, SPATC1, RLBP1, SLC16A14, GPR155, SLC22A6, TOMM7, RAB11A, PABIR1, SNX32, F2, MACF1, ASPRV1, EIF4A3, POLA2, NIPAL2, ADGRG2,
DNM2, UBE2H, SRSF3, BOLA3, SLFN5, CASP12, FBXO11, HP1BP3, PPCDC, P2RX7, PPIA, EGFL8, SLC48A1, TNFSF12-TNFSF13, TM2D1, STC2, UGT1A1, ARFGAP3, ERG, PANK1, RAB4A, F2R, ANXA11, ST6GALNAC3, NAT10,
RXRG, PPID, ATP1B1, MINPP1, APOA1, ADGRG3, IDI2, GTF3C6, GINS2, ABI1, KCNAB3, MRPL9, SCARF2, EEF1A1, PITRM1, SDCCAG8, GATA1, TUBB3, U2AF2, ANKRD27, FHL1, LGALS3BP, MAP3K3, CHST11, FAM53B,
PCBP3, ANKRD6, STK38L, SOD1, MOB1B, DRC8, JSRP1, RNF220, ORAI3, SNRK, TAOK3, KLF9, TARBP2, DYNC2I2, SYK, PTBP1, SMARCC1, LPIN2, TBC1D24, B4GALNT4, PDIA3, DNAJB9, H2AC4, CALHM2, SMAD3,
BTG1, FOS, ARVCF, AHNAK, IVNS1ABP, PSME3, CSK, ARID1B, TSPAN15, KLHL7, PGA5, TAPT1, TREML2, TRIM2, VSX2, UBE2V1, CXCR5, NYX, ABCC1, PLCB2, ASB17, UPP1, IFRD1, NEDD4L, IL1R2,
ARMC2, UTP3, NUP160, PHF2, CCR5, TBC1D10A, ABCB4, KLHL22, N4BP2, INO80C, DIPK1A, RNASEL, GPSM1, RHAG, MYL9, UCKL1, FBXO2, RREB1, AQP8, MT2A, BIRC3, MC1R, ZFP36, BLVRA, NARF,
GAN, SYNGR2, SETD5, TRIM58, QRSL1, AHI1, SGSM3, SFI1, IKZF2, FOXB2, SLC7A5, GPR157, SHANK3, TREML4, MKNK1, NEK2, XKR8, PAQR9, FAM20B, ATP2A3, NECAP2, ENC1, SPN, AKTIP, SMPD1,
FAM13B, MCL1, PFKP, ADK, MTF1, RRP1, PFN3, DAAM1, CUL5, CREM, CLDN3, SMAP2, HEMGN, ALAD, STX4, BRD7, ALOX5AP, INCENP, CRYBA4, TGFBR2, KLF10, PLEKHH2, PRPF18, NRXN3, KANK1,
TRIM55, HOMER1, ARHGAP21, PPAN, USP9X, POR, TOP3B, DSN1, STMN1, CAMTA1, PKLR, NPEPPS, IP6K3, MSI2, SAMSN1, MPST, NARS1, AGO2, PKD2L1, CR2, GTF2F1, ROGDI, BIN3, SNTG1, UNC50,
MYO5C, HAND2, IL9R, TMCC2, CD47, EPM2A, ACSS1, GADD45G, ZCCHC7, EAPP, UNC119, EEF1E1, ERN1, HSPA12B, PRKACA, MAPK14, CREB3L1, COG1, CPT1A, MAPKAPK2, CNR1, GUCY2GP, PISD, FIGNL1, ZFPM1,
ACTG1, BAHD1, DYNLT2B, FADS3, PKD1L2, IRX2, TBCC, FRS2, ARHGEF28, RABGEF1, ARHGAP15, CTTN, RCSD1, RPL12, POFUT2, TENT5C, ECHDC3, ANGEL1, HIPK2, SCGB1A1, IL6, H4C3, GAPDH, PPM1D, PLCL2,
SLC39A8, DARS1, FTH1, COMTD1, NOXA1, H2BC12, NTN4, SUSD3, HAGH, GYS1, ABCA1, IRS2, AP2A2, MAPRE1, H2BC6, RALGDS, MN1, TACO1, CSF2RB, C12orf57, MXI1, RPIA, H4C1, MAPKAPK3, FEM1C,
SCEL, MRPL11, ZRSR2P1, SREBF2, MYC, DDAH2, HLX, PTK2B, UNC13D, KLF5, RIOX2, PAPOLA, GRIK3, IGF1R, IFNG, GCLM, MYO10, STAG3, TMEM154, TLCD2, ZSWIM6, CTTNBP2, CELA1, PPIF, INPP5F,
SUPT4H1, PPP1R13B, UGCG, LDHD, MGST2, DNAJA4, HTR6, SPTY2D1, OLFM1, PPFIA1, FAM162A, ATG4D, PCK1, VPS13D, ELOF1, ZFP1, DAPK2, CECR2, GPR139, ASAH2, COPS7B, KLHL25, TMEM120B, PHC2, SNX14,
PKHD1L1, PIGL, DCLK2, RFWD3, MPP2, RALY, MRC2, CCDC88C, NOP14, NCEH1, TOM1L1, HDDC3, PSMD5, DDIT4, MTA3, CDC42EP3, CLDN15, TBX19, NT5C2, SF3A1, CHSY1, CORO6, PARP16, PTGER4, HMGA2,
RELN, FBXW5, CYP26B1, PHYHIP, CCR1, B4GALT5, PHB1, HNF4G, H2AC13, HK1, AFG2A, GTPBP4, PRRC2B, LYST, MTHFR, LRRC25, SLC7A11, P4HB, H3C11, WASF2, RPN2, TRIB3, VPS8, PPEF2, ABCB10,
ANGPT1, DSCAM, NOS1AP, JPH2, OTUD5, LAMP1, TATDN2, PTPRU, CNOT2, NOL6, NFIA, ING1, HECTD1, H4C8, TXNDC2, IL17B, EDAR, DUSP5, TK1, NUCLEOLIN, PDHA2, BACH1, ITSN1, PPA1, FLI1,
NSL1, PITPNC1, ABI3, TM7SF3, C1QTNF9, DLG1, TNFAIP2, EIF1, GLIPR2, ZC3HAV1, GTF2A1, CABYR, CCDC80, SIVA1, PAIP2B, UBB, TOMM20, HGS, PHLDA1, NAGS, ADD3, PRKAA1, WIPI1, ZFYVE1, TRPV2,
NCOR1, CDK5RAP3, CCNL1, SPRY1, SPAG1, INTS6, ZMIZ1, ALDH4A1, MNT, MANBAL, GEM, RTN4R, MBNL1, WNT3, ROM1, KIT, CPOX, OPN4, ADORA3, TPP2, ALKBH4, CEP70, PTP4A3, FEM1A, EPHA8,
CBX7, HMCN1, SLAMF7, KLHDC2, DYNC1H1, USP14, PADI1, CERCAM, UBASH3A, MTMR12, CHRNE, TBC1D15, DDIT3, NSMCE1, ACKR1, INPP5B, IFFO1, VWA5B2, SEC14L3, MFF, NPTN, TMEM164, UNK, AACS, DCTN6,
PCCB, TMCC3, SF3B5, CTBP1, NACC2, STEAP3, CARTPT, INSM1, TWF2, STK39, CACNA2D2, MGST3, H2BC7, BMP2, MVB12B, GALNT2, HCN2, SMC3, ISLR2, P2RY2, EAF1, SNHG3, TMEM161B, WASL, AFF3,
PRP4K, ACTB, UBE2D3, MC3R, NFE2L2, RASA2, VAMP2, IFT57, TIFA, CENPU, PRKCQ, TLCD5, R3HDM1, AQP4, TNNI3, LDB1, JARID2, REEP6, KLF7, DLGAP4, TOP3A, KLF1, ADSS1, NDFIP1, SHARPIN,
NNT, SELENBP1, KCNB1, SLC38A10, SEMA4B, ZCCHC17, YWHAH, ARF5, CHD3, BCAS3, TNP1, ZER1, KAT2A, OPTC, RAB18, TFRC, BLTP3A, OAT, ZBTB16, ASB6, EIF5, RAC2, IER2, AK5, PAX8,
NABP1, ZBTB7B, GMPR, SLC43A3, GATA2, KCTD7, BLVRB, SSBP3, SLC12A2, BMPR1A, TBC1D2B, NAPRT, NINJ2, FUS, H4C4, ARHGAP25, RDM1, COL19A1, TOB1, MRTFA, DDC, EGLN3, EIPR1, CRYBG1, RBM38,
PGM2L1, ZDHHC18, TBXAS1, SLC34A3, EMC9, HNRNPAB, IFIT1, CAND1, SSR1, ESYT2, NEDD4, NANP, AKT2, CDC42EP2, ZC3H10, CISH, ACVR1B, FHIT, NR1I4, ZFHX3, CNNM2, TRIM25, BAZ2A, USP32, ARHGEF10L,
GDF1, GRAP2, KCNN4, HIC2, VEGFA, MRPL1, ENTPD4, TACC2, PDE4A, SFPQ, KDM3B, RAPGEF2, PLEKHO2, SLC16A13, CAMK2B, UBAC1, KDM3A, SNX15, POU2F1, RGS12, CDK12, MCM4, OTOP3, TRIM44, SBF1,
HS1BP3, NT5C3A, SGCG, ADGRE5, NRF1, ADAMTSL1, BCL11A, NFYC, THRAP3, MED13L, CRTC3, B4GALNT1, AGRN, TCP11L2, CRIP2, GNA12, BCOR, SESN1, CLASRP, CDK17, UTRN, TSPOAP1, TCF25, TAGLN2, RGS6,
CBFA2T3, HTR5BP, H2BC13, HES1, REC8, FUCA2, FOXO3, BLTP3B, NCK1, RABGGTA, ITM2B, MON1B, CHST1, AQP9, YBX3, TAC4, STK25, LMTK2, RNASE6, SAXO6, SUSD2, RHEB, ATP8B3, CHRM1, UBE2L6,
DAB2IP, FBXO48, SLA, ERAL1, WDR4, IKZF1, CAT, TALDO1, KPNB1, RPN1, MRPL52, IL1RAP, IRAG1, EGR1, PPM1A, CEP164, RPS6KA5, SPZ1, MED6, ZBTB7A, TMEM14C, POLR2A, PLEKHA6, RHOH, SMAP1,
FBXL22, PRKAR2B, ERMAP, AFG3L2, PACS1, CREG1, PRKCE, LDLRAP1, RFC2, CUX1, RIPOR1, AZIN1, PNPLA6, MDC1, PTMA, DAPK1, ERP27, GALR1, BLM, RELT, KCTD10, GPR6, ZDHHC14, TACC1, SNX22,
DMTN, TNFAIP8, ACAA2, EZH1, GCLC, ABCC4, H2AC11, TTC39A, BLOC1S4, DAPP1, RP9, TAC1, CEP68, GRK6, NAV2, GLRX, ZFAND6, ADGRG5, TRIM7, TMOD1, UROD, AICDA, ATP2B1, SBNO2, PBX1,
RSU1, TBC1D7, AQP1, FAM3C, CAPZB, TXNDC11, CD34, YLPM1, ANKRD40, DGKZ, STRADB, PGLS, ARL4A, TXNIP, PTPRE, VCAN, BAAT, TSC22D3, TGIF1, RPL3, SLX4, PLA2G10, TMEM179B, RPL10A, C1GALT1,
CAB39, LRRC8B, ASAP1, CIRBP, ATP1A2, ARHGEF12, NEK6, PEX5, GFI1B, SMYD2, PDZK1, RIPK4, BANP, PTGS1, PIGV, USE1, UBASH3B, EXT1, SNX31, ELAC2, CCL22, NFYA, FEN1, AS3MT, BTAF1,
CAPN3, AMPD3, ST3GAL4, ADCK2, AHCTF1, CISD2, EIF3H, LIF, PDIA2, BBC3, BZW1, GRAMD4, CTSF, NSD3, PPP2CB, PRKAB1, TMCO5A, GTPBP2, RNF139, ADGRF1, SLC13A4, SLC66A2, UMPS, GRB10, TMPO,
OPA3, AGPAT4, SLC40A1, FA2H, KCNE1, CLEC4E, ASIC4, FRAT1, RNU11, PDP1, MYO3B, GADD45A, ABCB9, KDM8, GP5, SLC15A1, CDKL1, RPS5, UBLCP1, ZC3H3, CLDN10, H2BC14, KPNA1, PDIK1L, TXNRD1,
THSD4, CLIC4, TRH, H1-1, HDAC11, FARS2, AKT1, DDX41, BNIP3L, ZFAND5, ORAI1, WDR27, ATP1A1, TGFBR3, RPS7, MICAL3, TNRC6B, SLC2A1, FLT1, ARRDC3, SRPK2, FAHD1, P4HA2, CAPN5, SLC45A4,
ATP2B4, HS3ST3A1, CITED4, TTYH3, PNPLA1, TPRA1, SLC44A5, AIRN, GFAP, CITED2, SRRM1, ANKRD26, PSMD9, OTX1, CGN, LPCAT1, RANBP3, DDX23, HSP90B1, ACP5, PLCG2, GRB2, NDUFA13, ATP5IF1, DCAF12,
LARP1B, GIPC1, CCR9, TTLL12, IQGAP2, DEPDC1B, GLRX5, KAZALD1, SYNJ2, ANKRD11, PLSCR3, SDS, CHCHD3, SLC14A1, ORMDL3, TFDP2, FRYL, NRN1, SASH3, LAT, BTG2, PCED1B, VAT1, MEF2C, EHD1,
STK24, CNIH3, H2AC15, RCVRN, GDA, DDX19A, H2BC4, GNAI2, KATNAL1, ZFAND2A, SYNGR1, PTPN14, TGFA, H3C1, LIPC, RAPGEF1, RFX2, IGSF3, TOM1, KLF13, UBE2G2, RAD51B, UBE3A, N4BP2L1, RBM45,
CRACR2A, BRPF3, POLD2, NR1D2, FAM53A, CBX6, TMEM53, SMNDC1, CMAS, PPP6R2, RNF216, DERL1, NFX1, RNF19A, DNAJB2, LYVE1, TAP2, CCNT2, MGLL, MTAP, IMPDH2, CDT1, STARD3NL, ALKBH8, PIP4K2A,
ZFP36L1, CD44, FHDC1, ATXN7L1, HSP90AA1, KRAS, CCND3, RCC2, SLC4A1, MAP2K2, KDM7A, CRY2, SLC9A1, H2AX, STAG1, FEZ2, STARD10, KEL, ZBTB12, HYOU1, OGFRL1, WDR26, NVL, IRGM, RWDD3,
SPRED2, LCP2, EGLN1, MSMB, PTPRJ, TET2, CALM1, GCNT1, NRP2, RRAGA, ASAH1, ANP32A, HECW1, CCNE1, MAPK6, EXTL3, SERPINB11, COLQ, IL10RA, SOX6, ZFP36L2, HIVEP1, NPRL3, ODC1, FAM110C,
GSTM5, NBL1, EPRS1, P2RY14, NNMT, USP15, PSMG1, ANK1, USP20, CYTH3, B9D2, FBH1, DNAJB4, HMBS, MKNK2, ILK, SLC12A4, RPRD1B, DHRS3, CD226, H2AC7, ACTL6A, TMOD3, NAPEPLD, SACK1G,
PAX2, UBOX5, NUDT2, MAP3K6, H1-2, PIK3CD, RPL32, QPCTL, CAMK1G, KGD4, RNASE1, RNF114, TPRKB, KDM2B, TULP4, KIF2A, FBXO3, SEMA4F, ARHGAP6, ITGB7, LY86, RAD23A, SNHG10, ST3GAL6, CTDP1,
ANKHD1, CLPB, GAREM1, MOB1A, CTSB, ALAS2, WDR76, RANBP2, ARRDC2, POLR3H, TMEM204, ICAM2, LMNA, HSBP1, DUSP4, CERS2, TES, IGFLR1, HNRNPF, SLC27A3, CAPN15, AGFG1, POLG2, LIN54, SCAMP1,
TRIM56, PRDM14, ANO6, CD24, RAP1B, P4HA1, RAP1GAP2, MALAT1, TMC6, OLFM2, UBA7, PHRF1, SKP1, SERTAD2, G3BP1, PRIM2, EIF5A, CDC42EP4, SOD2, GSK3A, BIRC5, GGTA1P, ARL3, TNS3, KAT2B,
MTA2, SPPL3, LYL1, GTPBP1, ZMAT2, PNMA1, IFNAR2, EIF4G1, CRTAM, ABCG2, RSPO4, HPD, CMPK2, TUFT1, GTF3C4, SMC2, STRN3, ST3GAL1, MACROD1, NDUFS5, TXNL1, RPS19, GSDME, ATXN1, UBXN11,
PLVAP, USP10, GYPA, SCARB1, PPP1R37, SLC38A5, TRAF4, ZKSCAN3, SLC12A3, H3C10, KCTD3, REG4, SLC35E3, DDX5, ERF, H3-3B, VDAC2, ZFAND4, INSIG1, EIF4G3, CDCP1, GPSM2, SERBP1, BCLAF1, SERTAD1,
GHRHR, COL18A1, DHX8, AMD1P2, CHN1, LAMTOR3, MYO3A, PHYKPL, MLEC, RB1CC1, SRSF2, MUC13, AKAP6, DNAJB12, MEGF10, UTP6, ME2, AP1S3, CIMAP1B, BRD2, MYBBP1A, MIA2, TUBB2A, HNRNPA2B1, ALPL,
NCAPD3, REEP3, ITGAL, MT1A, TBCEL, AQP3, AHDC1, NRIP1, BMP2K, LYPD4, ITPR2, BMP4, TBC1D9, FAM110A, ADRA2A, TUBB4B, TRIM8, RPS23, RUNX1, LRRC8C, ZBTB1, TMEM205, SLA2, FAT1, UNKL,
CD9, FECH, YRDC, SESN2, ATP6V0A1, ACSS2, MARK2, PTDSS2, E2F4, IL36R, BCL2L13, DDHD1, POLR1F, IQSEC1, KCNN3, BAP1, TMEM167B, GRTP1, CLIP3, ZNFX1, FERMT3, FBXW7, ANKRD13A, MID1, TMEM150A,
ATP13A2, PNRC1, SPACA3, SYT13, XPNPEP1, KLF12, DENND1A, HSPA5, MAPT, NXPH1, DNAJB1, CARHSP1, PRKCA, CYRIB, COX8BP, MST1, ARSG, ZBTB9, CLTC, COXFA4, SRM, ATMIN, LAPTM4A, HMGB1, HERPUD2,
DUSP1, TMEM40, ROPN1L, HEBP1, CPNE7, RAB27B, NPVF, RNF145, CSF2RBP1, ITGB2, UCK2, LARP4, ATXN2L, LIMD2, RXRA, PROM2, PSMC3, NEK5, AFTPH, SH3BGRL3, RFFL, PPP1R9B, TRRAP, SMOX, GRINA,
VPS37B, GFPT1, TBC1D31, MTSS1, IFNGR2, SIK2, LRP11, MAPRE3, ASNS, LZTS1, ADD2, HADH, CDK20, EFL1, IER5, CDK13, DMRTA1, ADCY7, PRDM1, SPHK1, ADRB2, CTRB1, TSC2, PCSK9, ZC3H4,
SLC6A9, LDLR, DUSP8, PTPN2, ERGIC3, KLF6, FDFT1, ABCG4, LPL, ARHGAP45, HBS1L, MRPL37, VRK1, TRIO, HSPA4, PIP4K2C, NDST2, MYO18A, ABTB1, SMAD7, PSEN1, ADAMTSL5, H2BC3, PIK3CB, NOP56,
GNG2, VEPH1, H3C6, PDCD4, MBD2, DDX50, GPR153, IPO5, ADGRG1, CRADD, GALNT6, SCHIP1, RIN3, GTF3C5, HOMER3, HNRNPH1, TRIB2, NAA20, RNU12, TNN, UROS, PKD2L2, SEC23IP, CDC6, TUBGCP2,
CX3CL1, TPM1, LRIG1, GPR37L1, SLC46A2, HJV, GGA2, IPO11, H2AC6, BCL2L11, ERI2, JPT2, TMEM186, SCOC, PPP1R15B, TIGD3, AP1M2, ABCG1, RTN4RL1, PPP2R5A, PLA2G6, GPC4, PPA2, TMEM107, TRAK2,
LTBP1, ST6GALNAC5, HTR2A, RNF181, VPS13C, PITPNM2, NINJ1, ATG7, GALNT17, GPR68, CREG2, SCRT1, FURIN, NPHP4, ZDHHC19, LEPROT, DNAJC11, ALG2, PLEKHG3, GABBR2, MORN1, MRPL34, B4GALT1, SAMD7, IER5L,
USP12, GATAD2A, CCDC12, RHOF, PAXIP1, USP45, SLC60A1, KLF11, AQP11, BAIAP2L2, CEP55, GPR146, TXN2, CLVS1, NCK2, H4C12, RPL31, PLXNC1, PSTPIP2, GNAT2, NKX6-2, LCOR, RNF44, SIPA1, CRLF3,
PAQR6, HYAL2, AP1M1, ITGA2B, KMT5C, REPS2, EMILIN2, SHQ1, UBP1, JAK1, NMNAT3, NRIP3, MRTO4, DHRS4, LSS, ADD1, MSH6, TGFB1, SLC22A23, RGS10, RAB3IL1, KSR1, WBP2, ELMO1, PDGFB,
TUBD1, CYRIA, IFRD2, RFTN1, ISG20, ANKRA2, COMMD7, UBE2F, GALNT10, PREP, HSPB1, ASF1A, LZTFL1, EFCAB3, MAEA, ACER3, NOTCH3, ABCB6, FGD6, CHST14, TSPYL3, CCNJ, PANK4, SAMD4B, H3C4,
KCNG3, KIF5B, GPBP1, F2RL2, TUSC3, KLF16, FGF2, DNAJB8, ACVRL1, EHMT1, PPM1E, PRDX6, PARVB, SGMS1, SLC2A3, ARRB1, SLC1A3, SEC14L1, UBC, TXNL4A, SPIRE1, GOLPH3, H2AC12, EHHADH, H2BC15,
CUL4A, NT5DC3, SOCS1, TSC22D1, H3C3, PUS1, SEMA4D, GRAMD1C, SLC25A18, TSPAN32, LMBR1, MAP2K3, SLC16A10, VIL1, MEGF11, GAS5, GNAS, ACKR3, IDH2, ADM, MXD4, SACK1D, ASB1, PIK3R1, KIF20B,
GLIS1, WBP4, RAB35
